response to progesterone
Homo sapiens, Harmonizome dataset GO Biological Process Annotations 2023

Any process that results in a change in state or activity of a cell or an organism (in terms of movement, secretion, enzyme production, gene expression, etc.) as a result of a progesterone stimulus. (Gene Ontology, GO_0032570)

Link: http://amigo.geneontology.org/amigo/term/GO_0032570
Set type: biological process
Association: gene-biological process associations from curated gene annotations
Measurement: association by literature curation

Genes (14):
- CSN1S1 (casein alpha s1)
- SRC (SRC proto-oncogene, non-receptor tyrosine kinase)
- YAP1 (Yes1 associated transcriptional regulator)
- NR1H3 (nuclear receptor subfamily 1 group H member 3)
- WBP2 (WW domain binding protein 2)
- CAV1 (caveolin 1)
- TRERF1 (transcriptional regulating factor 1)
- UBE3A (ubiquitin protein ligase E3A)
- ABHD2 (abhydrolase domain containing 2, acylglycerol lipase)
- TGFB2 (transforming growth factor beta 2)
- THBS1 (thrombospondin 1)
- ACOD1 (aconitate decarboxylase 1)
- TGFB3 (transforming growth factor beta 3)
- TGFB1 (transforming growth factor beta 1)
